hsa-miR-433-3p
Homo sapiens, ENCORI (starBase), predicted sites supported by Argonaute CLIP-seq

Targets (1148):
AAK1, AARS2, ABCA1, ABHD17B, ABHD2, ABI1, ABLIM1, AC004593.2, AC008695.1, AC008770.2, AC036214.3, AC055839.2, AC073508.2, AC092143.1, AC244197.3, ACAP2, ACER3, ACOX1, ACP1, ACSL3, ACSL4, ACTB, ACVR2A, ADAM11, ADAM9,
ADAR, ADCY9, ADGRL2, ADH5, ADNP, ADPGK, ADRB2, AFF4, AFMID, AGPS, AHCYL1, AHNAK, AHR, AL135905.2, ALKBH3, AMER1, AMFR, AMOT, AMOTL1, ANKFY1, ANKRD1, ANKRD34A, ANKRD36, ANKRD40, ANKRD49,
ANKRD52, ANLN, ANO6, ANP32E, ANTXR1, ANXA5, AP001931.1, AP3D1, AP4E1, APC, API5, APIP, APMAP, APOLD1, APPL1, AR, AREL1, ARF3, ARHGAP12, ARHGAP29, ARHGEF12, ARHGEF17, ARID1A, ARID2, ARIH2,
ARK2N, ARL13B, ARL5A, ARL5B, ARL6IP6, ARL8B, ARMC1, ARMCX3, ARPC1B, ARPP19, ASAP1, ASAP2, ASB6, ASCC3, ASPH, ASPM, ATAD1, ATAD2, ATG12, ATL2, ATP11A, ATP11B, ATP1B1, ATP2A2, ATP6V0A1,
ATP6V1C1, ATP8A1, ATRNL1, ATXN1, ATXN7, AXIN2, B4GALT1, B4GALT3, BACE2, BAG4, BASP1, BCAR3, BCAT1, BCL3, BET1L, BEX3, BIK, BLOC1S4, BLTP3B, BMP2K, BNIP2, BNIP3, BNIP3L, BOD1L1, BPNT2,
BPTF, BRF2, BRMS1L, BRWD1, BTBD7, BTG1, BTG2, BUB3, C14orf132, C1GALT1, C1S, C2orf69, C5orf22, C5orf24, CA2, CAB39, CADM2, CALD1, CALU, CAMSAP2, CAPN2, CAPRIN1, CARD10, CARD8, CARF,
CARNMT1, CAV1, CBFA2T3, CBFB, CBX3, CCAR1, CCDC112, CCDC47, CCDC6, CCDC68, CCDC80, CCDC82, CCNB2, CCNL2, CCNT1, CD200R1, CD46, CD93, CDC25A, CDC25B, CDC27, CDC42, CDCA8, CDH13, CDH5,
CDK17, CDK6, CDK8, CDKN2A, CDKN2B, CDON, CDS2, CDV3, CELF2, CEP135, CEP15, CERS6, CERT1, CGNL1, CHAMP1, CHD2, CHD6, CHD9, CHKA, CHL1, CHML, CHMP3, CHN2, CHURC1, CIP2A,
CKAP4, CLCN3, CLDN1, CLEC16A, CLIC4, CLIP1, CLIP3, CLSTN1, CLTC, CMPK1, CMTM4, CMTR1, CNN3, CNOT1, CNOT11, CNOT6, CNOT8, CNST, COL27A1, COL4A1, COMMD9, COMT, COPS2, COPS4, CORO1C,
COTL1, COX6B1, COX7C, COX8A, CPLX1, CPOX, CPSF2, CPT1A, CRCP, CREB1, CREB3L2, CREB5, CREBRF, CRK, CRLF3, CRY2, CS, CSF1, CTCF, CTDSPL, CTNNA1, CTNNAL1, CTSS, CUL2, CUL4A,
CUL5, CUX1, CXXC4, CYB5R3, CYP1B1, DCBLD2, DCLRE1B, DCP1A, DDAH1, DDI2, DDIT4, DDX3X, DDX47, DDX55, DEF8, DENND4A, DENND4C, DENND6A, DFFB, DICER1, DIP2B, DLG1, DLG2, DNAJB14, DNAJB6,
DNAJC13, DNAJC16, DNAJC5, DNAJC6, DNM1, DNM3, DOCK1, DORIP1, DPP8, DPY19L1, DPYSL2, DR1, DRAM1, DST, DSTYK, DTD2, DUSP16, DYNC1LI2, DYNLL2, DYRK2, E2F3, E2F7, EBPL, ECHDC1, ECT2,
EDEM3, EDIL3, EDN1, EEA1, EFR3A, EGFR, EGLN2, EHD4, EID1, EIF1AD, EIF2S3, EIF4A2, EIF4B, EIF5, ELL2, ELMOD1, ELOVL5, EMCN, ENAH, EPAS1, EPC2, EPN2, EPRS1, ERC1, ERLEC1,
ERLIN1, ESYT2, ETNK1, ETS1, EVI5, EXOSC9, EXPH5, EZH1, F2RL1, FADS2, FAM168B, FAM199X, FAM241A, FAM24B, FAM3C, FAM91A1, FAS, FAXDC2, FBXO21, FBXW11, FBXW7, FDFT1, FERMT2, FEZ2, FGD4,
FGF2, FGF7, FGF9, FILIP1, FKBP9, FKRP, FMR1, FN3KRP, FNDC3B, FNIP1, FOXO3, FOXP1, FOXP2, FRS2, FSTL3, FZD4, FZD6, G3BP1, GABARAPL1, GABPB1, GALNT4, GAN, GASK1B, GATA6, GATAD2B,
GCLC, GCLM, GDA, GDAP2, GFAP, GFM1, GFRA1, GGA2, GID8, GINM1, GIPC1, GLCCI1, GLO1, GLOD4, GLRX, GLRX5, GNA13, GNAQ, GNG12, GNG5, GNL3L, GNPTAB, GOLGA8A, GOLGA8B, GOLM1,
GORAB, GOSR1, GOT1, GPAM, GPATCH11, GPATCH2, GPR180, GPX3, GPX4, GRAMD4, GRB2, GRIA2, GRPEL1, GTF2B, GXYLT1, H2BC15, H3-3B, H3-5, HACD2, HAS2, HBP1, HBS1L, HCCS, HDDC2, HDLBP,
HEATR5B, HEG1, HELZ, HIPK2, HIVEP1, HIVEP2, HLA-DQA1, HMGB3, HMGN3, HNRNPA2B1, HNRNPD, HNRNPDL, HNRNPR, HNRNPU, HOXA5, HP1BP3, HSP90AA1, HSP90B1, IDS, IER3IP1, IFNAR1, IGF2BP3, IGFBP5, IGSF3, IL1RAP,
ILF3, INO80D, INPP5D, INSR, INTS2, INVS, IPO4, IPO7, IPO9, IQGAP1, IRAK1, IRF4, IRS2, ITCH, ITFG1, ITGA1, ITGA2, ITGA6, ITGAV, ITGB8, ITM2A, JADE1, JMJD1C, JPT2, KAT2B,
KBTBD2, KBTBD8, KCTD10, KCTD18, KCTD3, KDM3B, KIAA0232, KIF14, KIF1B, KIF20B, KIF5A, KIF5C, KLF11, KLF12, KLHL7, KMT2A, KMT2C, KPNA1, KPNA4, KPNA5, KPNA6, KRAS, L2HGDH, L3MBTL4, LAMC1,
LARP1B, LBH, LBR, LCMT1, LCOR, LCORL, LDLR, LEPROT, LEPROTL1, LIG4, LIN7C, LIPA, LMAN1, LMOD2, LNPEP, LPAR1, LPCAT2, LPL, LRATD2, LRIG3, LRPPRC, LRRC58, LSM14A, LTV1, LUZP1,
LYPLA2, LYRM7, MACROH2A1, MAFK, MAGI3, MAGT1, MAK16, MAP1B, MAP1LC3B, MAP3K1, MAP4, MAP4K4, MAP9, MAPK1, MAPK14, MAPK1IP1L, MAPK6, MAPK8, MAPRE2, MARCHF5, MARCHF6, MARCHF7, MARCKS, MARK3, MARS2,
MAT2B, MAU2, MBNL1, MBP, MBTD1, MBTPS1, MCFD2, MCM3, MDFIC, MECP2, MED13, MED21, MED6, MEF2A, MEF2D, MERTK, MFSD6, MGAT1, MIA3, MIGA1, MIMS2, MINK1, MIOS, MIS12, MLLT10,
MMD, MMS22L, MOB1B, MOB3B, MORC3, MOSMO, MPZL3, MRPL19, MRPS25, MRPS28, MSH6, MSI1, MSL2, MSMO1, MTCH2, MTMR10, MTMR12, MTMR2, MTPN, MTRF1L, MTUS1, MTX3, MXD4, MYCT1, MYDGF,
MYH9, MYLK, N4BP2L1, NAA16, NAA30, NAA50, NACC1, NADK2, NAP1L1, NAPB, NAV1, NAV2, NBL1, NCALD, NCBP2, NCLN, NCOA2, NCOA4, NCS1, NDRG4, NDST1, NEBL, NECAP1, NECTIN2, NEDD9,
NEFL, NEGR1, NEK6, NEK7, NEMF, NEMP1, NFAT5, NFIA, NFIB, NFYB, NID1, NIPA1, NISCH, NKTR, NLRP1, NOTCH1, NPAS2, NPY1R, NR1D2, NR3C1, NRAS, NREP, NRIP1, NSD1, NT5E,
NUCKS1, NUDT19, NUFIP2, NUP50, NUP62, NUTF2, OAF, OCIAD1, OCRL, OLA1, ORC2, ORC4, OSBPL8, OSGIN2, OTUD1, OTULIN, OVOL1, PABIR2, PAFAH1B1, PAK4, PALM2AKAP2, PAN3, PANK2, PAPOLA, PAPOLG,
PAPSS1, PAQR4, PCBP1, PCBP2, PCDH1, PCDH7, PCDH9, PCDHGA1, PCDHGA10, PCDHGA11, PCDHGA12, PCDHGA2, PCDHGA3, PCDHGA4, PCDHGA5, PCDHGA6, PCDHGA7, PCDHGA8, PCDHGA9, PCDHGB1, PCDHGB2, PCDHGB3, PCDHGB4, PCDHGB5, PCDHGB6,
PCDHGB7, PCDHGC3, PCDHGC4, PCDHGC5, PCGF5, PDCD4, PDIK1L, PDXK, PEDS1, PEG10, PEG3, PER2, PEX12, PFN2, PGM2L1, PGRMC1, PHACTR2, PHB1, PHC3, PHF20L1, PHF6, PHLPP2, PI15, PIK3R1, PIKFYVE,
PIM1, PIP4K2A, PIP4P1, PIP5K1A, PKD2, PLEKHA1, PLIN2, PLN, PLPBP, PLPP5, PLRG1, PLS3, PLXNA1, PML, POC1B-GALNT4, POGLUT2, POLM, POLR2C, POLR2D, POLR3E, POLR3K, POU2F1, PPFIA1, PPIF, PPIG,
PPIL1, PPIP5K2, PPM1A, PPM1E, PPP1CB, PPP1R1C, PPP1R2, PPP2CA, PPP2CB, PPP2R5E, PPP3CB, PPP3R1, PPP4R1, PRDM2, PREPL, PRKAA1, PRKACB, PRKAG2, PRKCB, PRKX, PRNP, PROS1, PRP4K, PRR14L, PRSS12,
PSMC6, PSMD1, PSMD5, PTBP3, PTGES3, PTK2, PTP4A1, PTPN4, PTPRB, PTPRJ, PTPRT, PURB, PXDN, QKI, QNG1, RAB11A, RAB11FIP2, RAB14, RAB22A, RAB3A, RAB3B, RAB4B-EGLN2, RAB5C, RABEP1, RAD21,
RAD9A, RALB, RAMAC, RAP1A, RAP2C, RAPGEF6, RAPH1, RBAK, RBFOX2, RBM14, RBM26, RBM7, RC3H1, RECQL, REEP3, REEP5, RELL1, REPS2, RETREG1, RETREG2, REV3L, RFFL, RFX7, RGL1, RGS4,
RGS5, RHOQ, RIC8A, RIMOC1, RNF11, RNF144B, RNF187, RNF6, ROCK2, RORB, RPA1, RPA2, RPRD1A, RPRD1B, RPS23, RPS6KA3, RRAGB, RSRC2, RTF1, RTL10, RTN3, RUFY1, RUNX2, RYR2, S100A10,
SAE1, SAMD4B, SAMHD1, SAR1A, SCARB2, SCD, SCN3B, SCN9A, SCRN1, SDF2, SDHD, SELENOH, SEPTIN11, SERBP1, SERINC1, SERINC3, SERP1, SERPINB9, SESN3, SESTD1, SETD7, SFXN1, SFXN3, SGIP1, SGK1,
SGMS2, SGTA, SH3BGRL, SH3BP4, SH3BP5L, SH3GLB1, SH3KBP1, SHMT2, SIK1, SIRPA, SKA2, SLAMF7, SLC12A2, SLC16A7, SLC17A5, SLC1A4, SLC23A2, SLC25A24, SLC25A3, SLC25A36, SLC29A1, SLC29A3, SLC2A1, SLC30A7, SLC37A3,
SLC38A2, SLC38A9, SLC39A10, SLC39A9, SLC41A2, SLC44A1, SLC46A3, SLC4A7, SLC5A3, SLC6A15, SLC7A1, SLC7A11, SLC7A2, SLF2, SLFN5, SMAD2, SMAD3, SMAD5, SMARCE1, SMC1A, SMC4, SMG1, SMG6, SMPD3, SMURF1,
SNCA, SNX1, SNX18, SNX27, SOAT1, SORD, SORT1, SOS1, SOWAHC, SOX11, SPARC, SPCS3, SPIN4, SPIRE1, SPOCK2, SPOPL, SPRED1, SPRYD4, SPTLC2, SPTY2D1, SRFBP1, SRGN, SRM, SRP14, SRSF7,
SSH2, SSX2IP, ST3GAL2, ST6GAL1, ST6GALNAC3, STAG1, STARD3NL, STARD7, STEAP2, STEAP3, STMN4, STX12, STX4, STXBP3, STXBP5L, STYX, SUCO, SUZ12, SYBU, SYNCRIP, SYNM, SYPL1, TAB2, TACC1, TAF1D,
TBC1D15, TBL1XR1, TCF7L2, TDRKH, TEAD1, TECRL, TEK, TENT2, TENT5C, TET3, TFAP2A, TFPI, TFRC, TGFBR2, TGIF1, TGOLN2, THBD, THBS1, THRB, TIA1, TIAL1, TIAM1, TIMM21, TIMP3, TIPRL,
TJP1, TMED10, TMED5, TMED8, TMEM109, TMEM131, TMEM132B, TMEM14B, TMEM178B, TMEM203, TMEM255A, TMEM33, TMEM41A, TMEM64, TMEM68, TMEM87B, TMEM97, TMPO, TMPRSS3, TMTC3, TMX3, TNKS2, TNRC6B, TNRC6C, TNS3,
TOB2, TOP1, TPM1, TPT1, TPX2, TRA2A, TRAF4, TRAK1, TRAPPC10, TRIM34, TRIM4, TRIM59, TRIM6-TRIM34, TRIP12, TSLIG3A, TSNAX, TSPAN13, TSPO, TSPYL4, TTC21B, TTC28, TTC33, TTLL7, TUBB3, TUBB4A,
TUBB6, TWSG1, TXLNG, TYMS, UBA2, UBE2D3, UBE2H, UBP1, UBR1, UBR3, UBR5, UBXN2B, UHMK1, UNC13B, UQCC1, UQCC6, UQCRC2, USF3, USP1, USP22, USP37, USP53, VAPB, VAV3, VBP1,
VDAC3, VHL, VKORC1L1, VMA21, VNN3P, VPS13C, VPS13D, VPS4B, WBP2, WDR1, WDR17, WDR26, WDR36, WDR45B, WSB2, WWC2, XPO4, XPO7, XPOT, XRCC5, YAP1, YBX3, YIPF6, YLPM1, YPEL2,
YTHDF3, YWHAB, YWHAG, YWHAZ, YY1, ZBED1, ZBED5, ZBTB10, ZBTB11, ZBTB20, ZBTB34, ZBTB39, ZBTB41, ZBTB5, ZC3H15, ZC3HAV1, ZCCHC3, ZCCHC9, ZDHHC3, ZER1, ZFAND1, ZFP1, ZFP36, ZMIZ1, ZNF160,
ZNF174, ZNF26, ZNF304, ZNF346, ZNF417, ZNF451, ZNF567, ZNF594, ZNF614, ZNF644, ZNF652, ZNF700, ZNF704, ZNF714, ZNF770, ZNF776, ZNF780A, ZNF792, ZNF81, ZNF823, ZNF91, ZSWIM6, ZXDB
